# negative regulation of platelet activation

Organism: Sus scrofa
Source: Gene Ontology annotations
Aspect: biological process
Evidence codes: IEA electronic annotation

Any process that decreases the rate or frequency of platelet activation. Platelet activation is a series of progressive, overlapping events triggered by exposure of the platelets to subendothelial tissue.

Genes annotated directly: involved in, IEA (5):
APOE, C1QTNF1, PDGFB, PDGFRA, SERPINE2

Further genes annotated to more specific terms (5):
- ADAMTS18 (ADAM metallopeptidase with thrombospondin type 1 motif 18)
- ALOX12 (arachidonate 12-lipoxygenase, 12S type)
- CD9 (CD9 molecule)
- SH2B3 (SH2B adaptor protein 3)
- TMX1 (thioredoxin related transmembrane protein 1)

Identifier: GO:0010544
Parent terms: is a regulation of platelet activation; is a negative regulation of blood coagulation; is a negative regulation of cell activation
Regulates: negatively regulates platelet activation
Child terms with annotated genes: negative regulation of platelet aggregation (7)
